GO term: negative regulation of mesodermal cell fate specification
Species: Sus scrofa
Database: Gene Ontology annotations
Description: Any process that stops, prevents, or reduces the frequency, rate or extent of mesoderm cell fate specification.
Identifier: GO:0042662
Synonyms: down regulation of mesodermal cell fate specification; down-regulation of mesodermal cell fate specification; downregulation of mesodermal cell fate specification; suppression of mesodermal cell fate
Parent terms: is a negative regulation of cell fate specification; is a regulation of mesodermal cell fate specification; is a negative regulation of mesodermal cell differentiation
Regulates: negatively regulates mesodermal cell fate specification
Aspect: biological process
Evidence codes: IEA electronic annotation

Genes annotated directly (2):
- DKK1 (dickkopf WNT signaling pathway inhibitor 1): involved in, IEA
- MESP1 (mesoderm posterior bHLH transcription factor 1): involved in, IEA
